Organism: Homo sapiens
Source: ChEA3 tissue library, adipose
Content: genes co-expressed with the factor in samples of this tissue

Co-expressed genes (300):
NDUFB10, MRPL43, AURKAIP1, MICOS13, POLR2I, NAA38, SSNA1, CIAO2B, BOLA1, MRPL54, OXLD1, MRPS34, NDUFA11, NDUFB7, CHCHD2, MRPS24, NDUFB8, ELOB, AKR7A2, FAM174C, HRAS, MRPS26, COX6A1, TSR3, CMC4,
SURF2, COX8A, TRAPPC6A, MIEN1, ATP5ME, NT5C, NDUFA13, NCBP2AS2, UQCR11, RPS19BP1, DPM3, MRPL28, NUDT8, NDUFB11, DGCR6L, NDUFC1, R3HCC1, METTL26, NAXE, UBAC1, WDR83OS, COX5B, TRMT112, NDUFC2, PHPT1,
C19orf53, BABAM1, TRIR, ALKBH7, NDUFS6, TIMM17B, NDUFA7, DNPH1, MRPL34, PIN1, NDUFS8, TMEM11, LGALS1, HIGD2A, BOLA2B, POLR2L, ARL2, MRPL38, NDUFB2, NOSIP, POP7, MRPL20, NDUFAF3, PTRHD1, NHP2,
UQCC5, CUTA, MRPL11, UQCR10, NDUFA6, MRPL23, H2AJ, EDF1, ROMO1, NDUFS3, DDT, HINT2, POLR2J, ATRAID, FUOM, MRPL9, FDX2, CISD3, MRPL24, SF3B5, PSMD8, C1orf122, NME4, LSM4, MRPL41,
MCRIP1, CYC1, STX10, FAU, MAF1, NDUFA2, SDHAF1, RPL35, STUB1, FAM89B, PXMP2, SCAND1, PSMB6, MRPS18A, RPS28, UQCRQ, DCXR, TIMM10, PEX10, ZNF524, NDUFB4, EIF3G, BAD, SNRNP25, MRPL40,
ELP5, NELFE, TBCB, PCBD1, CHCHD1, MRPL4, NDUFA8, TRAPPC2L, MACROD1, COPS9, TMEM160, VPS72, MPND, PSMA7, DHPS, PAM16, MZT2B, TUSC2, HSD17B10, GRHPR, TMEM205, ECI1, SLC39A3, NDUFA3, BLOC1S1,
DCTN3, LAMTOR1, IDH3B, PAOX, MRPL27, COA3, PRADC1, MRPL18, UBL7, DUSP23, LIN7B, MGMT, TMEM187, TMEM147, SNAPIN, PSMB10, POLR2E, PRDX5, POLE4, POP4, ATP5MF, HDDC3, JTB, ANTKMT, DHRSX,
COX17, DMAC1, COX5A, SEC61B, HAX1, FBXW5, CDK2AP2, CCDC106, CLPP, ZFPL1, C19orf73, NDUFS5, PRELID1, TMEM141, FLAD1, NFKBIL1, MESP1, ANKRD39, COX6B1, CHLSN, SLC25A11, TMEM256, RPP21, NDUFA1, MAD2L2,
IRX2-DT, NUDT16L1, COPRS, NAA10, FIS1, MRPL57, NMB, BBLN, ABHD14A, SMUG1, TSPO, MLF2, LAMTOR4, ATP5MG, TUSC1, NDUFA12, COX4I1, RER1, ENDOG, POP5, PRDX2, TMEM120A, CYB561D2, TIMM8B, SIVA1,
MRPL10, PTPMT1, EIF3K, NDUFV1, CUEDC2, TOMM22, FAM32A, SAC3D1, ATP5MC1, UQCC4, FBXL15, GCHFR, GPKOW, MIIP, IMP4, SPR, ATP6V1F, PGP, YJU2, TRAPPC3, NEDD8, PAXX, ATP5F1E, CHADL, RNASEK,
ATP5IF1, TSSC4, BLVRB, BORCS6, MRPS28, UXT, RNF5, PMF1, NDUFAF8, MTLN, MRPL16, POMC, PDCD2L, CIB1, CDPF1, CYB5D2, DECR2, CDC34, RPP25L, ELP6, PET100, SOD1, STRA13, PSMB3, COPE,
GPX1, TMEM14C, UBXN6, CHCHD6, CLTB, GAMT, NDUFB9, STOML2, AIP, MDH2, MRPS12, TUFM, PSMB4, LSM2, KIAA2013, GPS1, CLDND2, SELENOH, MCRS1, ATP5MK, FMC1, ATG4D, TNIP2, MRPL12, TMUB1

Transcription factor: ZNF511 (zinc finger protein 511)
